LINC01981
Homo sapiens, Enrichr library lncHUB lncRNA Co-Expression

Set type: genes whose expression correlates most with the named gene across public RNA-seq samples
Resource: https://amp.pharm.mssm.edu/lnchub/

Genes (100):
SMAD5, GCNT4, ZNF440, IKZF2, IQCM, ANKRD61, RABGAP1L, TAS2R30, MEMO1, ZNF98, FAM47A, ZNF724, TBC1D32, TAS2R46, CHORDC1, RNF113B, SPAM1, ZNF460, BRAF, ZFHX3, FBXW12, ACOX1, SLC60A2, ZNF507, ZNF91,
BRWD1, ZNF726, WDR33, FREM2, ARHGAP5, TAS2R50, UNC13C, BOLL, OR1N2, FSCB, LIMD1, CCSER1, OR13H1, POLQ, RBM12B, GABRE, SLC38A2, DLEU7, ARIH1, TBL1XR1, PHF6, WNT5A, TAMM41, PPARG, ADAM20,
SENP5, SLC15A5, POU6F2, POMK, SKIL, PTBP3, UGGT2, TSC22D2, PAN2, ALMS1, SGPL1, ZNF117, ZNF518A, ADAM10, WDR74, RO60, ARL5B, TANC2, ZNF124, ADAMTS20, FSIP2, TAS2R13, OR52L1, ZNF66, GPC3,
KLHL24, AGO2, FRRS1, GRHL1, CACUL1, UBN2, XPO1, GJB7, MBNL3, UBXN7, USP31, PXT1, TEX47, ASIC5, GJA9, ARL13A, TAS2R19, CD200R1L, REL, ATAD2B, EFCAB8, RC3H1, TET3, OR2B2, INTU
